GOBP_N_GLYCAN_PROCESSING
Mus musculus, MSigDB 2026.2.Mm, GO biological process

N-glycan processing

Exact source: GO:0006491

Members (20):
St8sia1, Ganab, Fut8, Ganc, Pofut4, Man2a1, St8sia5, St8sia4, St8sia6, St8sia2, Engase, Prkcsh, Man1c1, Pofut3, Fut9, Mgat4a, Gnptab, Man1b1, Man2a2, St8sia3
